Relations of Homo sapiens SF3B3 in MSigDB transcription factor motif sets, through Pathway Commons

SF3B3 has its expression controlled by ELK1; GABPA; GABPB2.